tailgut
Mus musculus, Alliance of Genome Resources curated wild-type expression

The tailgut (tg) (TS:19-19) is a blind-ended, caudal/posterior epithelial extension from the cloacal epithelium.

Identifier: EMAPA:36331
Parent terms: part of urinary system
Aspect: anatomical structure

Genes expressed here (2):
- Cdh1 (cadherin 1): (TS18, immunohistochemistry) PMID:25968320
- Bmp4 (bone morphogenetic protein 4): (TS17, RNA in situ) PMID:10769235
